Gene set: diakinesis progression during oogenesis variant WBPhenotype:0001948
Species: Caenorhabditis elegans
Database: WormEnrichr library Phenotypes WormBase 2018
Set type: genes associated with a phenotype

Genes (75):
- act-5 (Actin)
- arf-5 (ADP-ribosylation factor)
- atln-1 (GB1/RHD3-type G domain-containing protein)
- atp-1 (ATP synthase subunit alpha, mitochondrial)
- atp-3 (Oligomycin sensitivity conferral protein)
- atp-4 (ATP synthase-coupling factor 6, mitochondrial)
- atx-2 (Ataxin-2 homolog;Sm domain-containing protein)
- cbd-1 (Chitin-binding domain protein cbd-1)
- cgh-1 (ATP-dependent RNA helicase cgh-1)
- copa-1 (Coatomer subunit alpha)
- copb-1 (Coatomer subunit beta)
- copz-1 (putative coatomer subunit zeta)
- E03H4.8 (COPA/B second beta-propeller domain-containing protein)
- F21D5.7 (Signal recognition particle 54 kDa protein)
- F29G6.1 (Kazal-like domain-containing protein)
- F49C12.12 (DUF1648 domain-containing protein;Ribonuclease kappa)
- F59C6.12 (UPF0598 protein F59C6.12)
- fdps-1 (Farnesyl pyrophosphate synthase)
- gbf-1 (Golgi-specific brefeldin A-resistance guanine nucleotide exchange factor 1 homolog)
- gck-1 (Germinal center kinase 1;non-specific serine/threonine protein kinase)
- ggtb-1 (putative geranylgeranyl transferase type-2 subunit beta)
- hmgs-1 (Hydroxymethylglutaryl-CoA synthase)
- ifg-1 (MIF4G domain-containing protein)
- kdp-1 (KASH (Klarsicht/ANC-1/Syne Homology) Domain Protein)
- kin-18 (Serine/threonine-protein kinase SULU)
- lam-2 (Laminin-like protein lam-2)
- let-711 (CCR4-NOT transcription complex subunit let-711)
- lin-3 (EGF-like domain-containing protein;Protein lin-3)
- mpk-1 (Mitogen-activated protein kinase mpk-1)
- ndub-10 (NADH dehydrogenase)
- nmt-1 (Glycylpeptide N-tetradecanoyltransferase;putative glycylpeptide N-tetradecanoyltransferase)
- nsf-1 (Vesicle-fusing ATPase)
- nud-1 (Nuclear migration protein nudC)
- oops-1 (OOcyte Partner of Spe-11 (oops-1))
- orai-1 (Protein orai)
- ostd-1 (Dolichyl-diphosphooligosaccharide--protein glycosyltransferase subunit 2)
- pas-6 (Proteasome subunit alpha type-1)
- pat-3 (Integrin beta pat-3)
- pat-4 (Integrin-linked protein kinase homolog pat-4)
- pbs-1 (Proteasome subunit beta)
- pbs-5 (Proteasome subunit pbs-5)
- perm-2 (uncharacterized protein)
- pod-1 (Coronin-7)
- rab-1 (RAB family)
- ribo-1 (Dolichyl-diphosphooligosaccharide--protein glycosyltransferase subunit 1)
- rme-2 (EGF-like domain-containing protein)
- rpn-1 (26S proteasome non-ATPase regulatory subunit 2)
- rpn-2 (26S proteasome non-ATPase regulatory subunit 1)
- rpn-3 (26S proteasome non-ATPase regulatory subunit 3)
- sar-1 (Small COPII coat GTPase SAR1)
- sec-12 (WD_REPEATS_REGION domain-containing protein)
- sec-24.1 (Protein transport protein Sec24C)
- sec-61.A (Translocon Sec61/SecY plug domain-containing protein)
- sec-61.G (Protein transport protein Sec61 subunit gamma)
- slx-1 (Structure-specific endonuclease subunit SLX1 homolog)
- snap-1 (Alpha-soluble NSF attachment protein;C2H2-type domain-containing protein)
- snap-29 (Soluble NSF attachment protein 29)
- snr-1 (Small nuclear ribonucleoprotein Sm D3)
- snr-6 (putative small nuclear ribonucleoprotein E)
- spcs-2 (Signal peptidase complex subunit 2)
- spcs-3 (Signal peptidase complex subunit 3)
- stt-3 (Dolichyl-diphosphooligosaccharide--protein glycosyltransferase subunit stt-3)
- syx-4 (Putative syntaxin-4)
- uba-1 (E1 ubiquitin-activating enzyme)
- ubq-1 (Ubiquitin-related)
- vha-1 (V-type proton ATPase 16 kDa proteolipid subunit c 1)
- vha-10 (putative V-type proton ATPase subunit G)
- vha-13 (V-type proton ATPase catalytic subunit A)
- vha-16 (V-type proton ATPase subunit)
- vha-19 (V-type proton ATPase subunit S1)
- vha-2 (V-type proton ATPase 16 kDa proteolipid subunit c 3)
- vha-4 (V-type proton ATPase 21 kDa proteolipid subunit c'')
- vha-8 (V-type proton ATPase subunit E)
- vha-9 (putative V-type proton ATPase subunit F)
- wee-1.3 (Membrane-associated tyrosine- and threonine-specific cdc2-inhibitory kinase wee-1.3)
